Organism: Homo sapiens
Source: Harmonizome dataset GO Biological Process Annotations 2015
Set type: biological process

Genes (60):
- PSEN1 (presenilin 1)
- BBS7 (Bardet-Biedl syndrome 7)
- SRF (serum response factor)
- CCDC39 (coiled-coil domain 39 molecular ruler complex subunit)
- PKD2 (polycystin 2, transient receptor potential cation channel)
- BBS4 (Bardet-Biedl syndrome 4)
- HAND1 (heart and neural crest derivatives expressed 1)
- BBS5 (Bardet-Biedl syndrome 5)
- IFT52 (intraflagellar transport 52)
- CCDC40 (coiled-coil domain 40 molecular ruler complex subunit)
- SMAD3 (SMAD family member 3)
- DNAAF1 (dynein axonemal assembly factor 1)
- HIF1A (hypoxia inducible factor 1 subunit alpha)
- NDRG4 (NDRG family member 4)
- MESP1 (mesoderm posterior bHLH transcription factor 1)
- ARL13B (ARF like GTPase 13B)
- FGF8 (fibroblast growth factor 8)
- RYR2 (ryanodine receptor 2)
- WNT5A (Wnt family member 5A)
- FOXH1 (forkhead box H1)
- ZIC3 (Zic family zinc finger 3)
- LRP6 (LDL receptor related protein 6)
- TBX20 (T-box transcription factor 20)
- TEAD2 (TEA domain transcription factor 2)
- NKX2-5 (NK2 homeobox 5)
- DNAAF19 (dynein axonemal assembly factor 19)
- STIL (STIL centriolar assembly protein)
- MEGF8 (multiple EGF like domains 8)
- OVOL2 (ovo like zinc finger 2)
- MIB1 (MIB E3 ubiquitin protein ligase 1)
- SETDB2 (SET domain bifurcated histone lysine methyltransferase 2)
- MKKS (MKKS centrosomal shuttling protein)
- MEF2C (myocyte enhancer factor 2C)
- ENG (endoglin)
- TBX3 (T-box transcription factor 3)
- DLL1 (delta like canonical Notch ligand 1)
- SMO (smoothened, frizzled class receptor)
- WNT3A (Wnt family member 3A)
- SOX17 (SRY-box transcription factor 17)
- SUFU (SUFU negative regulator of hedgehog signaling)
- FOXN4 (forkhead box N4)
- IFT172 (intraflagellar transport 172)
- ACVR1 (activin A receptor type 1)
- MICAL2 (microtubule associated monooxygenase, calponin and LIM domain containing 2)
- NOTCH1 (notch receptor 1)
- NPHP3 (nephrocystin 3)
- HES1 (hes family bHLH transcription factor 1)
- C2CD3 (C2 domain containing 3 centriole elongation regulator)
- NODAL (nodal growth differentiation factor)
- HAND2 (heart and neural crest derivatives expressed 2)
- IHH (Indian hedgehog signaling molecule)
- IFT57 (intraflagellar transport 57)
- GJA1 (gap junction protein alpha 1)
- YAP1 (Yes1 associated transcriptional regulator)
- VANGL2 (VANGL planar cell polarity protein 2)
- LBX1 (ladybird homeobox 1)
- SOX18 (SRY-box transcription factor 18)
- AHI1 (Abelson helper integration site 1)
- GATA4 (GATA binding protein 4)
- SHH (sonic hedgehog signaling molecule)

Set: embryonic heart tube morphogenesis
The process in which the anatomical structures of the embryonic heart tube are generated and organized. The embryonic heart tube is an epithelial tube that will give rise to the mature heart. (Gene Ontology, GO_0003143)
Link: http://amigo.geneontology.org/amigo/term/GO:0003143
